hsa-miR-4421
Homo sapiens, Harmonizome dataset TargetScan Predicted Nonconserved microRNA Targets

Link: http://www.targetscan.org/cgi-bin/targetscan/vert_70/targetscan.cgi?mirg=hsa-miR-4421
Set type: microRNA
Association: target gene-microRNA associations predicted using nonconserved miRNA seed sequences
Measurement: association by computational motif search

Genes (496):
CDS1 GCNA ZNF451 ARRDC4 MARCHF8 ACAD11 LOC643802 ZNF845 GALNT13 ZNF26 NLRP8 WDHD1 SRFBP1 VWA8 DTD2 VXN CD163 H1-0 DIO2 POU2F2 CYTIP MPZL3 ARLN RPL32 MANSC1
PRXL2C UBXN4 RTP1 EGLN3 SKA1 TENT5A MUC15 HPS5 MRPL50 GPATCH2 GRPR MTARC1 B3GNT7 DMRTC1B QSOX1 ZNF813 SLC6A6 NDST3 AMELY TMPRSS11F IL13 F2RL2 SLC24A2 C19orf44 RWDD3
PAPSS2 GCOM1 SEC23IP EEF2KMT ARL17A PLN ZNF761 NUDT3 ZNF14 VWA2 DMRTC1 RPS10-NUDT3 PDE1A SPRING1 TGS1 TOMM5 GANC GPRASP1 CHUK PRR3 LTO1 EPHB4 NT5DC3 SEMA3D SYNC
EARS2 NSMAF UBXN10 PRKCQ FCF1 SPTBN4 MYOM2 SYNPO2 USP12 NTN4 CSKMT ZNF516 PAM TRIM8 KCTD16 HNRNPUL2 DDAH1 PTPN7 ADRA1A C14orf119 GSTM4 ERLIN2 ACKR2 LRRK2 TCF7
SACK1A THUMPD2 SLFN14 ACOT8 LRP3 ZC3HAV1 CYP20A1 ENOSF1 IFT57 FYB1 TERF2IP SLC35E2A ZNF74 ZDHHC15 ADM5 CLEC2B UMPS MAPK10 TM6SF2 CNTN2 SUMO4 ZRANB2 ATG5 DGAT2L6 RNF170
ZNF106 SESTD1 METTL6 ACACB ZG16 GTPBP2 PPP1R17 VDR CDC40 CALCOCO2 TMEM214 ITGB1 PTCHD4 CDC42BPB NUB1 FAM86B1 KIF9 ST6GALNAC5 HAUS2 IKZF2 MUC6 IFNAR2 MMP13 CARNMT1 MS4A10
MICAL3 GNB5 ACSM2A PHKG2 CD4 STS GABRA1 CNNM3 PKNOX2 ICE1 PLEKHA8 SYTL4 CWF19L1 AK2 PLA2G4E MRGPRX3 ZSWIM1 RBAK SUPT16H SEC14L4 KCNB1 WHRN DDIT4L SIGMAR1 CLEC5A
PRPF38A PPEF1 ABCB5 FAM86C1P EPO RETREG3 CHTF18 TMEM39A PPARD KLHL29 ACKR5 RNF215 TDRKH ZSCAN29 CCDC141 FEM1A KCNE3 INHBA TEX13B SGSM1 ROCK2 OTOA ADAMTS8 WFDC1 TRAK1
APAF1 SWSAP1 MTRFR TRIM27 DSCAML1 ARL16 ZNF546 CTNNA2 PPM1M ODF2L TAMALIN MMP1 ZNF514 PDPR CD40 ZNF28 DNAJB7 TUBGCP4 ZRANB1 ISCA1 PIK3R5 KLHL14 FKBP14 PDE11A GYPA
CAVIN4 LRRC27 DNALI1 ADD2 ST3GAL1 PROSER2 MET GNL3L MMD2 KCND1 CAPN7 PARVA JAK3 GFI1 EMX2 PGD SCIN ZNF485 ENKD1 LRRC8E KBTBD11 ARHGEF7 PRR15L SNRNP48 MARVELD3
RAB39B THY1 FNDC5 CRAT N4BP2L2 ZNF493 PGM2L1 ZNF689 TYW3 WDR55 MFSD6 MSRB1 NHLH2 PUS7 LPCAT1 TIMM22 POLR1F TGFB3 VOPP1 CLMN KCNQ1 ANTXR2 CAMLG TMEM140 LRTOMT
GRB2 FLT1 CHURC1 PIGU DNAI7 IQCC STON1 ARPC1A CNDP2 LEP WWC3 KIAA1217 PMP2 CSF3 PRPF19 EIF2AK2 CCDC97 ADAM33 ARHGAP19 PPP1R15B CRYBG1 PANX2 RGS9BP TAF9B ELOVL6
AKR7L TOX4 ZNF491 SLU7 PLEKHJ1 MYT1L CABLES1 OR13A1 DIDO1 PHF21A ICA1L PCBD2 AXIN2 PRDM10 OCM PLEKHG4B ANKS1B ITGAV F13A1 CA8 STIM2 TAFA4 EIF5A2 RPS26 TRAF6
MRPL42 FNTB MAP3K7 HSPA12A BLOC1S2 XYLB IQGAP1 LTAP1 SEC31B NDUFAF7 GABRB1 LZTS3 ITGA4 PALM CIAO1 DCAF16 ZBTB8A PSTPIP2 C2orf68 C1orf116 TSPAN2 EFCC1 SLC22A13 TRPV6 RPL3L
COLGALT2 ZBTB39 PDZD2 CA5B STOML1 MSN RRP15 DNAJA3 AZGP1 MRTO4 LURAP1 MLPH HLCS C1RL CCR6 LOC391003 MRGPRF NR2E1 PECAM1 NIN TMEM53 VPS53 MED17 NEU3 PRAMEF19
ORC6 RABGEF1 RPS23 TRIQK CD36 SLC39A13 CD3G ZNF562 SIGLEC10 PLPBP TINAGL1 FCMR SAMD10 MED6 SPATA2L SARM1 CHURC1-FNTB ATP1A2 EXOSC6 AP5B1 NDUFV3 ASB4 PLEKHF1 PRAMEF14 MMAB
PRMT2 LOC400736 PLCB2 DPY19L2 COL18A1 SIGLEC11 PLEKHA5 TNFRSF1B RBM19 ST8SIA5 ASB16-AS1 IL6R ZNF268 KSR2 CASP8 TIMM50 ATP6V0D2 PIKFYVE EDEM1 ARRDC2 OPHN1 SPECC1 ADGRF1 SLC39A14 FYRD1
DAND5 STARD9 SULT1E1 CDH1 SLC6A15 F5 RBP1 AFF2 CROT HSD3B7 SLC5A12 TP53I3 SORBS1 PDCL EP400 CRCP SMDT1 PIWIL3 GAL3ST4 RINL EFHC1 STK16 ZNF175 PCLO KRTAP20-3
MYOZ3 NAP1L1 ZNF280B ARL3 ZNF69 ADGRL3 ZNF197 IL12RB1 STARD4 MAP4K5 NKIRAS2 SERTAD4 ICOSLG CCDC8 WSCD2 JCAD ADAM12 ZIC4 MKRN2OS HOXB3 OR2C3 SAXO6 VPS13B ADCY6 TM4SF20
CDCP1 RRM2B ENG NUSAP1 POLL YTHDC2 CCAR2 SLC6A14 C15orf40 RPP25 ITGB3 DBT BID TGM5 PRAMEF1 RETREG1 OCLN VPS36 KCTD2 SLC10A2 TEX2
